GO term: coreceptor activity
Species: Danio rerio
Database: Gene Ontology annotations
Description: Combining with an extracellular or intracellular messenger, and in cooperation with a nearby primary receptor, initiating a change in cell activity.
Identifier: GO:0015026
Parent terms: is a signaling receptor activity
Aspect: molecular function
Evidence codes: IBA biological aspect of ancestor; IEA electronic annotation; ISS sequence or structural similarity

Genes annotated directly (4):
- ackr3a (atypical chemokine receptor 3a): enables, IEA
- cd8b (cd8 beta): enables, IEA
- reck (reversion-inducing-cysteine-rich protein with kazal motifs): enables, ISS
- si:ch73-193i22.1 (si:ch73-193i22.1): enables, IEA

Genes annotated directly: enables, IBA (4):
ngfra, nradd, rgma, rgmd
